GO0033148 positive regulation of intracellular estrogen receptor signaling pathway
Homo sapiens, miEAA, miRWalk GO mature

microRNAs (58):
hsa-let-7a-5p, hsa-let-7b-5p, hsa-miR-1-3p, hsa-miR-106b-5p, hsa-miR-10a-5p, hsa-miR-122-5p, hsa-miR-1224-3p, hsa-miR-1229-3p, hsa-miR-124-3p, hsa-miR-125b-5p, hsa-miR-130b-3p, hsa-miR-142-3p, hsa-miR-145-5p, hsa-miR-155-5p, hsa-miR-15b-5p, hsa-miR-17-5p, hsa-miR-185-5p, hsa-miR-186-5p, hsa-miR-18a-3p, hsa-miR-18a-5p, hsa-miR-192-5p, hsa-miR-196b-5p, hsa-miR-19b-3p, hsa-miR-205-5p, hsa-miR-20a-5p,
hsa-miR-21-5p, hsa-miR-215-5p, hsa-miR-222-3p, hsa-miR-23a-3p, hsa-miR-24-3p, hsa-miR-26b-5p, hsa-miR-27a-3p, hsa-miR-27b-3p, hsa-miR-29b-3p, hsa-miR-30c-5p, hsa-miR-320a-3p, hsa-miR-331-3p, hsa-miR-335-5p, hsa-miR-33a-5p, hsa-miR-340-5p, hsa-miR-34a-5p, hsa-miR-377-3p, hsa-miR-378c, hsa-miR-423-5p, hsa-miR-488-5p, hsa-miR-590-3p, hsa-miR-615-3p, hsa-miR-7-5p, hsa-miR-744-5p, hsa-miR-760,
hsa-miR-766-3p, hsa-miR-877-5p, hsa-miR-9-5p, hsa-miR-92a-3p, hsa-miR-92b-3p, hsa-miR-93-5p, hsa-miR-96-5p, hsa-miR-98-5p
